Organism: Sus scrofa
Source: Gene Ontology annotations
Aspect: biological process
Evidence codes: IBA biological aspect of ancestor; IEA electronic annotation

Genes annotated directly (3):
- BAX (BCL2 associated X, apoptosis regulator): involved in, IBA; IEA
- CASP9 (caspase 9): involved in, IBA; IEA
- PML (PML nuclear body scaffold): involved in, IBA; IEA

Genes annotated directly: involved in, IEA (9):
CHEK2 E2F1 EPHA2 FNIP2 HIC1 HTRA2 IKBKE TOPORS ZDHHC18

Genes annotated directly: involved in, IBA (10):
- BCL2L10 (BCL2 like 10)
- IER3 (immediate early response 3)
- TNFRSF1B (TNF receptor superfamily member 1B)
- BCL2L11 (BCL2 like 11)
- BCL2L2 (BCL2 like 2)
- KDSR (3-ketodihydrosphingosine reductase)
- BOK (BCL2 family apoptosis regulator BOK)
- PRKDC (protein kinase, DNA-activated, catalytic subunit)
- BCL2L1 (BCL2 like 1)
- ATM (ATM serine/threonine kinase)

Further genes annotated to more specific terms (15):
- DYRK2 (dual specificity tyrosine phosphorylation regulated kinase 2)
- CDIP1 (cell death inducing p53 target 1)
- HIPK2 (homeodomain interacting protein kinase 2)
- EP300 (E1A binding protein p300)
- AEN (apoptosis enhancing nuclease)
- DDIT4 (DNA damage inducible transcript 4)
- HIPK1 (homeodomain interacting protein kinase 1)
- RPS27L (ribosomal protein S27 like)
- TP53 (tumor protein p53)
- SNW1 (SNW domain containing 1)
- PHLDA3 (pleckstrin homology like domain family A member 3)
- BAG6 (BAG cochaperone 6)
- TMEM109 (transmembrane protein 109)
- TP73 (tumor protein p73)
- TP63 (tumor protein p63)

GO term: intrinsic apoptotic signaling pathway in response to DNA damage
The series of molecular signals in which an intracellular signal is conveyed to trigger the apoptotic death of a cell. The pathway is induced by the detection of DNA damage, and ends when the execution phase of apoptosis is triggered.
Identifier: GO:0008630
Parent terms: is a DNA damage response; is a intrinsic apoptotic signaling pathway
Child terms with annotated genes: intrinsic apoptotic signaling pathway in response to DNA damage by p53 class mediator (16)
